Organism: Homo sapiens
Source: TISSUES (Jensen lab), knowledge channel; confidence from 1 to 5
Aspect: BrendaTissueOBO

Genes annotated directly: confidence 4, UniProtKB-RC (29):
- ADPRM (ADP-ribose/CDP-alcohol diphosphatase, manganese dependent)
- ALG13 (ALG13 UDP-N-acetylglucosaminyltransferase subunit)
- APOBEC3C (apolipoprotein B mRNA editing enzyme catalytic subunit 3C)
- APOBEC3G (apolipoprotein B mRNA editing enzyme catalytic subunit 3G)
- AUP1 (AUP1 lipid droplet regulating VLDL assembly factor)
- CISD1 (CDGSH iron sulfur domain 1)
- COMMD8 (COMM domain containing 8)
- CPA6 (carboxypeptidase A6)
- CSNK1D (casein kinase 1 delta)
- CSNK1E (casein kinase 1 epsilon)
- DUSP22 (dual specificity phosphatase 22)
- DYNLRB1 (dynein light chain roadblock-type 1)
- LSM3 (LSM3 homolog, U6 small nuclear RNA and mRNA degradation associated)
- MAGOHB (mago homolog B, exon junction complex subunit)
- MRPS21 (mitochondrial ribosomal protein S21)
- MRPS35 (mitochondrial ribosomal protein S35)
- NIF3L1 (NGG1 interacting factor 3 like 1)
- PLGRKT (plasminogen receptor with a C-terminal lysine)
- POGLUT1 (protein O-glucosyltransferase 1)
- PPCDC (phosphopantothenoylcysteine decarboxylase)
- PSENEN (presenilin enhancer, gamma-secretase subunit)
- PSMG2 (proteasome assembly chaperone 2)
- RAB4B (RAB4B, member RAS oncogene family)
- RANGRF (RAN guanine nucleotide release factor)
- RSL24D1 (ribosomal L24 domain containing 1)
- TRMT11 (tRNA methyltransferase 11)
- USE1 (unconventional SNARE in the ER 1)
- VPS29 (VPS29 retromer complex component)
- VPS45 (vacuolar protein sorting 45 homolog)

Term: hematopoietic stem cell
A blood cell progenitor or mother cell representing a slightly later stage than the blast cell; it has the capacity for both replication and differentiation, and has pluripotentiality, giving rise to precursors of various different blood cell lines, such as the proerythrocyte and myeloblast, which cannot self-replicate and must differentiate into more mature daughter cells.
Identifier: BTO:0000725
Parent terms: is a adult stem cell
